GO term: meiotic chromosome segregation
Species: Gallus gallus
Database: Gene Ontology annotations
Description: The process in which genetic material, in the form of chromosomes, is organized into specific structures and then physically separated and apportioned to two or more sets during M phase of the meiotic cell cycle.
Identifier: GO:0045132
Parent terms: is a nuclear chromosome segregation; is a meiotic cell cycle process; part of meiotic nuclear division
Child terms with annotated genes: male meiosis chromosome segregation (3); female meiosis chromosome segregation (1); homologous chromosome segregation (31); meiotic chromosome separation (2); meiotic spindle assembly (7)
Aspect: biological process
Evidence codes: IBA biological aspect of ancestor; IEA electronic annotation

Genes annotated directly (4):
- SMC4 (structural maintenance of chromosomes 4): involved in, IBA
- NUF2 (NUF2, NDC80 kinetochore complex component): involved in, IBA
- SGO1 (shugoshin 1): involved in, IEA
- SGO2 (shugoshin 2): involved in, IEA

Further genes annotated to more specific terms (38):
- A0A8V0XL70
- A0A8V0XNL9
- A0A8V0ZMC9
- C1orf146 (C1orf146 homolog)
- CCDC36 (coiled-coil domain containing 36)
- DCAF13 (DDB1 and CUL4 associated factor 13)
- DDB1 (damage specific DNA binding protein 1)
- DMC1 (DNA meiotic recombinase 1)
- ESPL1 (extra spindle pole bodies like 1, separase)
- FANCD2 (Fanconi anemia complementation group D2)
- FBXO47 (F-box protein 47)
- GOLGA2 (golgin A2)
- HORMAD1 (HORMA domain containing 1)
- HORMAD2 (HORMA domain containing 2)
- LOC424111 (uncharacterized LOC424111)
- M1AP (meiosis 1 associated protein)
- MAJIN (membrane anchored junction protein)
- MEI4 (meiotic double-stranded break formation protein 4)
- MEIKIN (meiotic kinetochore factor)
- MEIOC (meiosis specific with coiled-coil domain)
- MND1 (meiotic nuclear divisions 1)
- NAIF1 (nuclear apoptosis inducing factor 1)
- NDC80 (NDC80, kinetochore complex component)
- PSMC3IP (PSMC3 interacting protein)
- PTEN (phosphatase and tensin homolog)
- PTTG2 (pituitary tumor-transforming 2)
- RNF212 (ring finger protein 212)
- SHOC1 (shortage in chiasmata 1)
- SKA3 (spindle and kinetochore associated complex subunit 3)
- SPATA22 (spermatogenesis associated 22)
- SUN1 (Sad1 and UNC84 domain containing 1)
- SYCE2 (synaptonemal complex central element protein 2)
- SYCE3 (synaptonemal complex central element protein 3)
- SYCP1 (synaptonemal complex protein 1)
- TERB1 (telomere repeat binding bouquet formation protein 1)
- TEX11 (testis expressed 11)
- TRIP13 (thyroid hormone receptor interactor 13)
- WASHC5 (WASH complex subunit 5)
